transcription coregulator binding
Canis lupus familiaris, Gene Ontology annotations

Binding to a transcription coregulator, a protein involved in regulation of transcription via protein-protein interactions with transcription factors and other transcription regulatory proteins. Cofactors do not bind DNA directly, but rather mediate protein-protein interactions between regulatory transcription factors and the basal transcription machinery.

Identifier: GO:0001221
Parent terms: is a transcription factor binding
Child terms with annotated genes: transcription corepressor binding (25); transcription coactivator binding (27)
Aspect: molecular function
Evidence codes: IEA electronic annotation; ISS sequence or structural similarity

Genes annotated directly (1):
- HMGA1 (high mobility group AT-hook 1): enables, ISS; IEA

Genes annotated directly: enables, IEA (25):
CHD4, CHD6, CREB3, CTBP1, CTBP2, CTCF, CTNNB1, EP300, ESR1, FOS, FOXP2, GATA1, GATA2, HAND1, HDAC2, JUND, LHX3, NR1H4, NR5A2, PBX1, RFX5, SMARCD3, SP1, TWIST1, ZNF618

Further genes annotated to more specific terms (42):
CIT AHR TERT PHF1 MTF2 NR1D1 EZH2 LEF1 GATA6 EPAS1 TCF7L2 VGLL4 TEAD2 NR4A3 ZBTB16 HIF1A RELA MED1 RPL23 SMAD4 CDK9 HDAC1 GATA4 PER1 PER2
FAM89B ZBTB8A CREBBP ZBTB49 RARA EHMT2 PHF12 GATA3 STK36 ZBTB17 HDAC6 ZBTB7A MED25 HDAC3 SIX3 THAP7 PER3
